Phenotype: utilization of carbon source: normal (oleic acid)
Species: Saccharomyces cerevisiae S288C
Database: Saccharomyces Genome Database phenotype annotations
Parent terms: is a utilization of carbon source: normal

Genes whose perturbation gives this phenotype (1):
- DCI1 (putative dodecenoyl-CoA isomerase DCI1): null, classical genetics PMID:19830908
